# protein import into nucleus

Organism: Schizosaccharomyces pombe
Source: Gene Ontology annotations
Aspect: biological process
Evidence codes: IBA biological aspect of ancestor; IDA direct assay; IEA electronic annotation; IMP mutant phenotype; ISO sequence orthology

The directed movement of a protein from the cytoplasm to the nucleus.

Genes annotated directly (13):
- nup211 (nucleoporin nup211): involved in, IEA; ISO
- spi1 (Ran GTPase Spi1): involved in, IMP (has input alp7) PMID:17476213; IBA
- cut15 (karyopherin alpha Cut15): involved in, IDA PMID:15937127; IMP PMID:18362178; IDA PMID:9740803; IEA
- nxt2 (nuclear import protein Nxt2): involved in, IBA; IEA
- opi10 (hikeshi family nuclear import carrier Opi10): involved in, IDA (has input ssa2) PMID:24768994; IBA
- kap123 (karyopherin/importin beta family nuclear import signal receptor Kap123): involved in, IEA; IBA
- imp1 (importin alpha family nuclear import signal receptor adaptor Imp1): involved in, IDA PMID:15937127; IEA
- kap104 (karyopherin/importin beta family nuclear import signal receptor Kap104): involved in, IEA; IBA
- sal3 (karyopherin/importin beta family nuclear import signal receptor Sal3): involved in, IMP PMID:12399381; IMP PMID:23297348; IEA; IBA
- kap95 (karyopherin/importin beta family nuclear import signal receptor Kap95): involved in, IEA; IBA
- iwr1 (RNA polymerase II nuclear import protein Iwr1): involved in, IEA; ISO; IBA
- mtr10 (karyopherin Mtr10): involved in, IBA; IEA
- nup124 (nucleoporin Nup124): involved in, IMP PMID:10409764; IBA

Genes annotated directly: involved in, ISO (5):
rtp1, mog1, sbp1, gpn2, fet5

Genes annotated directly: involved in, IBA (21):
kap111, kap113, kap114, nmd5, npp106, nsp1, nup107, nup120, nup131, nup132, nup146, nup155, nup184, nup189, nup61, nup82, nup85, nup97, pom152, sec13, syo2

Further genes annotated to more specific terms (3):
- nup44 (FG-nucleoporin Nup44)
- nup60 (nucleoporin Nup60)
- nup40 (nucleoporin Nup40)

Identifier: GO:0006606
Synonyms: establishment of protein localization to nucleus; protein import into cell nucleus; protein nucleus import; protein transport from cytoplasm to nucleus
Parent terms: is a intracellular protein transport; is a protein localization to nucleus; is a import into nucleus; is a establishment of protein localization to organelle
Child terms with annotated genes: NLS-bearing protein import into nucleus (6)
